# carbidopa

Organism: Homo sapiens
Source: DSigDB
Evidence: approved drug, ChEMBL activity

Targets (7):
- HPGD (15-hydroxyprostaglandin dehydrogenase): Potency 25118.9 nM; Potency 28183.8 nM; Potency 22387.2 nM
- KDM4E (lysine demethylase 4E): Potency 2238.7 nM; Potency 3548.1 nM
- MAPT (microtubule associated protein tau): Potency 15848.9 nM; Potency 14125.4 nM
- KDM4A (lysine demethylase 4A): Potency 79432.8 nM
- ALDH1A1 (aldehyde dehydrogenase 1 family member A1): Potency 7079.5 nM
- HSD17B10 (hydroxysteroid 17-beta dehydrogenase 10): Potency 19952.6 nM; Potency 158.5 nM
- EHMT2 (euchromatic histone lysine methyltransferase 2): Potency 3162.3 nM; Potency 10000.0 nM
